Organism: Mus musculus
Source: singleCellBase
Tissue: Testicle

Markers, PMID 30890697 (1):
Cd14

Cell type: Macrophages, Testicle
Subtypes: Testicular macrophages
Papers: Staged developmental mapping and X chromosome transcriptional dynamics during Mouse spermatogenesis
